age related macular degeneration 5
Saccharomyces cerevisiae S288C, Alliance of Genome Resources disease annotations

An age related macular degeneration onferred by heterozygous mutation in the ERCC6 gene on chromosome 10q11.

Identifier: DOID:0110028
Synonyms: ARMD5
Parent terms: is a age related macular degeneration
Evidence codes: IEA electronic annotation

Associated genes (1):
- RAD26 (DNA-dependent ATPase RAD26): implicated via orthology, IEA based on ERCC6 (Hsa)
